adult fruitless pMP-d neuron
Drosophila melanogaster, Alliance of Genome Resources curated wild-type expression

Adult fruitless neuron with its soma in the posterior brain (Cachero et al., 2010). There is one of these cells per hemisphere (Cachero et al., 2010). It has arborization in the ipsilateral posterior lateral protocerebrum and anterior ventrolateral protocerebrum (Cachero et al., 2010).

Identifier: FBbt:00110505
Synonyms: fru-pMP-d; pMP-d neuron
Parent terms: is a fruitless expressing neuron; is a adult CNS neuron

Genes expressed here (1):
- fru (fruitless): (adult stage, in situ reporter) PMID:20832311
